histamine uptake
Homo sapiens, Gene Ontology annotations

The directed movement of histamine into a cell, typically presynaptic neurons or glial cells. Histamine is a physiologically active amine, found in plant and animal tissue and released from mast cells as part of an allergic reaction in humans.

Identifier: GO:0051615
Synonyms: histamine import
Parent terms: is a neurotransmitter uptake; is a histamine transport
Aspect: biological process
Evidence codes: IDA direct assay; IMP mutant phenotype

Genes annotated directly (4):
- SLC29A4 (solute carrier family 29 member 4): involved in, IDA PMID:20858707; IMP (has target start location external side of plasma membrane; has target end location cytoplasmic side of plasma membrane; occurs in astrocyte; part of neurotransmitter uptake) PMID:23505051
- SLC22A3 (solute carrier family 22 member 3): involved in, IDA (has target start location external side of plasma membrane; has target end location cytoplasmic side of plasma membrane) PMID:20858707; IMP (has target start location external side of plasma membrane; has target end location cytoplasmic side of plasma membrane; occurs in astrocyte; part of neurotransmitter uptake) PMID:23505051
- SLC18A2 (solute carrier family 18 member A2): involved in, IDA PMID:8860238
- SLC22A2 (solute carrier family 22 member 2): involved in, IDA PMID:9687576
